Organism: Homo sapiens
Source: Harmonizome dataset GeneRIF Biological Term Annotations
Set type: biological term
Association: gene-biological term associations from literature-supported statements describing functions of genes
Measurement: association by literature curation

Genes (18):
IL6 TNFRSF1A ACE NOD2 GATA3 FCGR1A PCNA PON1 NLRP3 IFNG IL4 NOS2 SLC6A4 SPAG7 IL1B TBX21 TNF MEFV

Gene list: aphthous
